# GOBP_CELLULAR_RESPONSE_TO_INTERLEUKIN_1

Organism: Mus musculus
Source: MSigDB 2026.2.Mm, GO biological process

cellular response to interleukin-1

Members (92):
Irf1 Il1b Hyal3 Il6 Plcb1 Mylk3 Hyal2 Adamts7 Cactin Zc3h12a Rps6ka5 Edn1 Hyal1 St18 Traf6 Mmp2 Mapk11 Gsdmd Zbp1 Sigirr Nek7 Tax1bp1 Fgb Rps6ka4 Tollip
Rbmx Ankrd1 Mapk3 Ikbkb Klf2 Rc3h1 Cebpb Myd88 Acod1 Nfkbia Irak1 Nkx3-1 Nlrp6 Actr3 Il1rn Fn1 Mapk13 Dab2ip Pck1 Has2 Rela Il1r2 Ep300 Ptgis Pycard
Adamts12 Il1rl2 Irak4 Rora Usp10 Nlrp3 Tnip2 Irak3 Map3k7 Sfrp1 Camp Lcn2 Rbmxl1 Otud4 Hspa9 Sirpa Casp1 Serpine1 Cfl1 Ccl5 Ccl2 Irak2 Saa3 Nr1d1 Tank
Hes1 Il17a Vrk2 Upf1 Egr1 Hif1a Nfkb1 Yy1 Cxcl2 Inhbb Map2k7 Gm7324 Il1r1 Cd47 Sox9 Kmo Il1rap

Exact source: GO:0071347
